Organism: Homo sapiens
Source: Gene Ontology annotations
Aspect: biological process
Evidence codes: IBA biological aspect of ancestor; IDA direct assay; IEA electronic annotation; IGI genetic interaction; IMP mutant phenotype; ISS sequence or structural similarity; TAS traceable author statement

Genes annotated directly (13):
- SYNPO (synaptopodin): involved in, ISS
- ALMS1 (ALMS1 centrosome and basal body associated protein): acts upstream of or within, IMP PMID:22693585
- ROCK2 (Rho associated coiled-coil containing protein kinase 2): involved in, TAS PMID:12778124; IEA
- WAS (WASP actin nucleation promoting factor): involved in, IGI with CDC42 PMID:8625410; IGI with RAC1 PMID:8625410
- PTGER4 (prostaglandin E receptor 4): involved in, ISS
- RAC1 (Rac family small GTPase 1): involved in, IGI with WAS PMID:8625410
- SLC9A1 (solute carrier family 9 member A1): involved in, TAS PMID:17565280
- CDC42 (cell division cycle 42): involved in, IGI with WAS PMID:8625410
- ASAP3 (ArfGAP with SH3 domain, ankyrin repeat and PH domain 3): involved in, IMP PMID:18400762; IBA
- FHOD1 (formin homology 2 domain containing 1): involved in, IMP PMID:16361249
- ROCK1 (Rho associated coiled-coil containing protein kinase 1): involved in, TAS PMID:12778124; IEA
- ACTG1 (actin gamma 1): involved in, IMP (occurs in endothelial cell) PMID:25705373
- TSC1 (TSC complex subunit 1): involved in, IDA PMID:10806479

Further genes annotated to more specific terms (76):
ABL1, AMOT, APOA1, ARAP1, ARHGAP28, ARHGAP6, ARHGEF10, ARHGEF10L, ARHGEF15, ARHGEF18, BAG4, CARMIL1, CCDC88A, CCN2, CD47, CGNL1, CLASP1, CLASP2, DLC1, EPHA1, EVL, F11R, FERMT2, FHOD3, GPR65,
INPP5K, ITGB1BP1, LIMCH1, LIMK1, LPAR1, MIR138-1, MIR149, MIR20A, MIR21, MYOC, NF2, NRP1, OAZ3, PAK1, PAK2, PFN1, PFN2, PFN3, PHLDB2, PIK3R1, PPFIA1, PPM1E, PPM1F, PXN, RAPGEF3,
RGCC, RHOA, RHOC, RHPN1, RHPN2, RHPN2P1, S100A10, S1PR1, SDC4, SERPINF2, SFRP1, SH3PXD2B, SMAD3, SORBS3, SYNPO2L, TAC1, TACR1, TACSTD2, TESK1, TGFB3, TGFBR1, TJP1, TMEFF2, TPM1, WASF2,
WNT4

GO term: regulation of stress fiber assembly
Any process that modulates the frequency, rate or extent of the assembly of a stress fiber, a bundle of microfilaments and other proteins found in fibroblasts.
Identifier: GO:0051492
Synonyms: regulation of stress fibre formation
Parent terms: is a regulation of actin filament bundle assembly; is a regulation of actomyosin structure organization
Regulates: regulates stress fiber assembly
Child terms with annotated genes: positive regulation of stress fiber assembly (53); negative regulation of stress fiber assembly (30)
